# lipid metabolic process

Organism: Sus scrofa
Source: Gene Ontology annotations
Aspect: biological process
Further genes annotated only to more specific terms: 643
Evidence codes: IBA biological aspect of ancestor; IDA direct assay; IEA electronic annotation; ISS sequence or structural similarity

The chemical reactions and pathways involving lipids, compounds soluble in an organic solvent but not, or sparingly, in an aqueous solvent. Includes fatty acids; neutral fats, other fatty-acid esters, and soaps; long-chain (fatty) alcohols and waxes; sphingoids and other long-chain bases; glycolipids, phospholipids and sphingolipids; and carotenes, polyprenols, sterols, terpenes and other isoprenoids.

Genes annotated directly (3):
- ENPP6 (ectonucleotide pyrophosphatase/phosphodiesterase 6): involved in, ISS; IEA
- APOD (apolipoprotein D): involved in, ISS; IBA
- ALOX15 (arachidonate 15-lipoxygenase): involved in, IDA PMID:17493578; IDA PMID:18311922; IEA

Genes annotated directly: involved in, IEA (105):
A0A5G2QCB1 A0A8W4FE58 A0A8W4FFL2 A0A8W4FH73 A0A8W4FHR4 A0A8W4FKD8 A0A8W4FLB4 AACS ACAA2 ACAD8 ACAT2 ACOX1 ACSL4 ALOX12 ALOX15B APOC2 ATF2 C19orf12 CBR4 CDT1 CYP4A21 CYP4A23 CYP4A24 CYP4A90 DAGLA
DAGLB DEGS1 DEGS2 DHRS7B F1S3X0 F1SU50 FA2H GDE1 GDPD1 GDPD2 GDPD3 GDPD5 GNPAT GPAM GPCPD1 HSD17B1 HSD17B10 HSD17B4 LIPC LIPG LIPH LIPI LOC100524431 LOC100525350 LOC100621260
LOC110255311 LOC110258926 LPL MGST2 NAAA NR1H2 NR1H3 OCRL P04416 PCTPA PDSS2 PLA1A PLA2G15 PLA2G1B PLA2G6 PLB1 PLCB1 PLCB2 PLCB3 PLCB4 PLCD1 PLCD3 PLCD4 PLCE1 PLCG1
PLCG2 PLCH1 PLCH2 PLCL1 PLCL2 PLCXD2 PLCXD3 PLCZ PLCZ1 PLIN1 PNLIP PNLIPRP1 PNLIPRP2 PNLIPRP3 PNPLA1 PNPLA2 PNPLA3 PNPLA4 PNPLA6 PNPLA7 PNPLA8 PTGES2 RDH8 SCD5 SFTPB
SGPL1 SRD5A1 SRD5A2 TECR TECRL

Genes annotated directly: involved in, IEA; IBA (7):
- PSAPL1 (prosaposin like 1)
- FADS2 (fatty acid desaturase 2)
- FADS6 (fatty acid desaturase 6)
- PSAP (prosaposin)
- LCAT (lecithin-cholesterol acyltransferase)
- FADS3 (fatty acid desaturase 3)
- FADS1 (fatty acid desaturase 1)

Genes annotated directly: involved in, IBA (11):
FAM135A, LIPN, TMEM43, ABHD11, DGAT2L6, ABHD15, PM20D1, FAM135B, LOC100519130, LIPM, AWAT2

Identifier: GO:0006629
Synonyms: lipid metabolism
Parent terms: is a primary metabolic process
Child terms with annotated genes: fatty acid metabolic process (188); neutral lipid metabolic process (66); phospholipid metabolic process (272); sphingolipid metabolic process (105); isoprenoid metabolic process (81); steroid metabolic process (119); lipid biosynthetic process (375); lipid catabolic process (201); lipid modification (108); ether lipid metabolic process (13); glycerolipid metabolic process (254); fatty acid derivative metabolic process (41); liposaccharide metabolic process (77)
